Disease: combined oxidative phosphorylation deficiency 1
Species: Caenorhabditis elegans
Database: Alliance of Genome Resources disease annotations
Description: A combined oxidative phosphorylation deficiency that has material basis in homozygous or compound heterozygous mutation in the GFM1 gene on chromosome 3q25.32.
Identifier: DOID:0111474
Synonyms: COXPD1; early fatal progressive hepatoencephalopathy; GFM1-RELATED CONDITION; hepatoencephalopathy due to combined oxidative phosphorylation defect type 1; hepatoencephalopathy due to COXPD1
Parent terms: is a autosomal recessive disease; is a combined oxidative phosphorylation deficiency; is a hepatic encephalopathy
Evidence codes: IEA electronic annotation

Associated genes (1):
- gfm-1 (Elongation factor G, mitochondrial): implicated via orthology, IEA based on GFM1 (Hsa), Gfm1 (Mmu)
